Pcsk5
Mus musculus, miEAA, miRTarBase mature

microRNAs (12):
mmu-miR-467g, mmu-miR-543-3p, mmu-miR-297b-3p, mmu-miR-466e-3p, mmu-miR-344e-3p, mmu-miR-466n-3p, mmu-miR-344d-3p, mmu-miR-467f, mmu-miR-410-3p, mmu-miR-466d-3p, mmu-miR-669m-3p, mmu-miR-466a-3p
